Organism: Homo sapiens
Source: singleCellBase
Tissue: Kidney

Markers, PMID 30858339 (3):
- JAG1 (jagged canonical Notch ligand 1)
- LHX1 (LIM homeobox 1)
- LYPD1 (LY6/PLAUR domain containing 1)

Markers, PMID 31604275 (2):
IRX1 IRX2

Markers, PMID 31604275 (1):
HNF1B

Markers, PMID 31604275 (10):
- CDH16 (cadherin 16)
- ELF3 (E74 like ETS transcription factor 3)
- GATA3 (GATA binding protein 3)
- GFRA1 (GDNF family receptor alpha 1)
- RET (ret proto-oncogene)
- SOX8 (SRY-box transcription factor 8)
- SOX9 (SRY-box transcription factor 9)
- TCFP2L1
- WNT11 (Wnt family member 11)
- WNT9B (Wnt family member 9B)

Markers, PMID 31604275 (1):
- POU3F3 (POU class 3 homeobox 3)

Markers, PMID 31604275 (2):
KRT19 KRT8

Markers, PMID 31604275 (8):
- BMP7 (bone morphogenetic protein 7)
- CITED1 (Cbp/p300 interacting transactivator with ED-rich tail 1)
- HOXA11 (homeobox A11)
- ITGA8 (integrin subunit alpha 8)
- OSR1 (odd-skipped related transcription factor 1)
- SALL1 (spalt like transcription factor 1)
- SIX2 (SIX homeobox 2)
- WNT4 (Wnt family member 4)

Markers, PMID 31604275 (1):
MAFB

Markers, PMID 31604275 (1):
WT1

Markers, PMID 31604275 (1):
- PAX2 (paired box 2)

Markers, PMID 31604275 (4):
FOXC2, LMX1B, NPHS1, NPHS2

Markers, PMID 31604275 (2):
- PAX8 (paired box 8)
- TMEM100 (transmembrane protein 100)

Markers, PMID 31604275 (2):
- JAG1 (jagged canonical Notch ligand 1)
- NOTCH2 (notch receptor 2)

Markers, PMID 31604275 (4):
DLL1 LHX1 FGF8 DKK1

Markers, PMID 31604275 (1):
- CCND1 (cyclin D1)

Markers, PMID 29449449 (7):
- GATA3 (GATA binding protein 3)
- MAL (mal, T cell differentiation protein (MAL blood group))
- CDH6 (cadherin 6)
- EMX2 (empty spiracles homeobox 2)
- ALDH1A1 (aldehyde dehydrogenase 1 family member A1)
- KRT18 (keratin 18)
- LRP2 (LDL receptor related protein 2)

Markers, PMID 31784515 (5):
AQP2, MAL24, GATA3, CDH1, WFDC223

Markers, PMID 30846463 (1):
- CDH6 (cadherin 6)

Markers, PMID 30846463 (5):
- GFRA1 (GDNF family receptor alpha 1)
- HNF1B (HNF1 homeobox B)
- DKK1 (dickkopf Wnt signaling pathway inhibitor 1)
- POU3F3 (POU class 3 homeobox 3)
- KRT18 (keratin 18)

Markers, PMID 31303547 (5):
- ITGA8 (integrin subunit alpha 8)
- NKD1 (NKD inhibitor of Wnt signaling pathway 1)
- CRABP2 (cellular retinoic acid binding protein 2)
- SIX1 (SIX homeobox 1)
- CITED1 (Cbp/p300 interacting transactivator with ED-rich tail 1)

Markers, PMID 31265809 (3):
CLDN10, HES1, MAL

Markers, PMID 31303547 (13):
HES4, LHX1, MKI67, JAG1, COL1A1, MEIS1, CCND1, HMGB2, H4C3, COL3A1, PAX8, EPCAM, PDGFRA

Markers, PMID 30573816 (4):
CITED1, EYA1, LIN28A, MEOX1

Markers, PMID 30846463 (1):
PAX2

Markers, PMID 31303547 (3):
- KRT8 (keratin 8)
- CDH1 (cadherin 1)
- WT1 (WT1 transcription factor)

Markers, PMID 31604275 (10):
ALDOB DPEP1 FAM151A GLYAT HNF1A HNF4A HNF4G SLC13A1 SLC22A8 SLC5A2

Markers, PMID 31604275 (1):
- VCAM1 (vascular cell adhesion molecule 1)

Markers, PMID 31604275 (1):
PROM1

Markers, PMID 31604275 (1):
CALB1

Markers, PMID 31604275 (4):
AQP1, CRB2, EDH3, PTH2R

Markers, PMID 31604275 (10):
CD2AP, CLDN5, CLIC5, ITGB5, NPHS1, NPHS2, PODXL, PTPRO, SYNPO, WT1

Markers, PMID 31604275 (1):
SLC12A3

Markers, PMID 31604275 (3):
- CLDN16 (claudin 16)
- SLC12A1 (solute carrier family 12 member 1)
- UMOD (uromodulin)

Markers, PMID 31604275 (2):
AQP2 AQP3

Markers, PMID 31604275 (1):
PTGS2

Markers, PMID 31604275 (3):
TMEM213 PVALB CLNK

Markers, PMID 31604275 (1):
SLC4A1

Markers, PMID 31604275 (1):
SLC26A4

Markers, PMID 31604275 (2):
CLCNKB, CLCNKA

Markers, PMID 31604275 (1):
- FOXI1 (forkhead box I1)

Markers, PMID 31604275 (1):
SLC14A2

Markers, PMID 31604275 (1):
- SAA2 (serum amyloid A2)

Markers, PMID 31604275 (2):
UPK1A, UPK1B

Markers, PMID 31604275 (1):
UPK3A

Markers, PMID 31604275 (1):
S100P

Markers, PMID 31604275 (1):
- DHRS2 (dehydrogenase/reductase 2)

Markers, PMID 30789893 (14):
CITED1, COL2A1, CRABP2, ETV4, EYA1, GDNF, HES1, ITGA8, LEF1, MEOX1, OSR1, SALL1, SIX1, SIX2

Markers, PMID 30846463 (6):
- EYA1 (EYA transcriptional coactivator and phosphatase 1)
- LHX1 (LIM homeobox 1)
- PAX2 (paired box 2)
- SIX1 (SIX homeobox 1)
- WT1 (WT1 transcription factor)
- OSR1 (odd-skipped related transcription factor 1)

Markers, PMID 30846463 (5):
- CITED1 (Cbp/p300 interacting transactivator with ED-rich tail 1)
- DAPL1 (death associated protein like 1)
- LYPD1 (LY6/PLAUR domain containing 1)
- SIX1 (SIX homeobox 1)
- SIX2 (SIX homeobox 2)

Markers, PMID 30858339 (4):
- DAPL
- LYPD1 (LY6/PLAUR domain containing 1)
- CITED1 (Cbp/p300 interacting transactivator with ED-rich tail 1)
- SIX2 (SIX homeobox 2)

Markers, PMID 31265809 (3):
CITED1, TMEM100, MEOX1

Markers, PMID 31303547 (9):
WT1, SALL1, CITED1, ITGA8, TMEM100, ECEL1, EYA1, SIX2, SIX1

Markers, PMID 31784515 (3):
- LHX1 (LIM homeobox 1)
- PAX2 (paired box 2)
- PAX8 (paired box 8)

Markers, PMID 31265809 (3):
SIX1, TMEM100, TOP2A

Cell type: Nephron, Kidney
Subtypes: Committed & early nephron; Distal nephronMedial and distal SSB; Distal nephro Medial and distal SSB Ureteric bud; Ureteric bud; Ureteric bud, distal SSB; Proximal UB/collectingduct; Cap mesenchyme; Cap mesenchyme, proximal RV, proximalSSB, podocyte; Cap mesenchyme, pododcyte, proximal RV, proximal S
Papers: Reporter_based fate mapping in Human kidney organoids confirms nephron lineage relationships and reveals synchronous nephron formation | Spatiotemporal immune zonation of the Human kidney | Conserved and Divergent Features of Mesenchymal Progenitor Cell Types within the Cortical Nephrogenic Niche of the Human and Mouse Kidney | Single cell census of Human kidney organoids shows reproducibility and diminished off-target cells after transplantation | Kidney micro-organoids in suspension culture as a scalable source of Human pluripotent stem cell-derived kidney cells
